Cell type: Mast cells, Colon
Species: Homo sapiens
Database: singleCellBase
Papers: Mucosal Profiling of Pediatric-Onset Colitis and IBD Reveals Common Pathogenics and Therapeutic Pathways | Single-Cell Analyses Inform Mechanisms of Myeloid Targeted Therapies in Colon Cancer | Lineage-dependent gene expression programs influence the immune landscape of colorectal cancer
Tissue: Colon

Markers, PMID 31730855 (37):
CD82, CPA3, GATA2, SLC18A2, DLC1, CSF1, BACE2, NDFIP2, HPGDS, MAOB, CLU, GALC, GCSAML, TPSAB1, TPSD1, HPGD, TIMP3, RP11-354E11.2, LAT, VWA5A, MALAT1, TBXT, CNRIP1, GLUL, MS4A2,
HDC, TPSB2, IL33R, CTD-3252C9.4, MITF, CTSG, KIT, CD69, CD9, RAB27B, CAVIN2, ANXA1

Markers, PMID 31730855 (37):
- ANXA1 (annexin A1)
- BACE2 (beta-secretase 2)
- CAVIN2 (caveolae associated protein 2)
- CD69 (CD69 molecule)
- CD82 (CD82 molecule)
- CD9 (CD9 molecule)
- CLU (clusterin)
- CNRIP1 (cannabinoid receptor interacting protein 1)
- CPA3 (carboxypeptidase A3)
- CSF1 (colony stimulating factor 1)
- CTD-3252C9.4
- CTSG (cathepsin G)
- DLC1 (DLC1 Rho GTPase activating protein)
- GALC (galactosylceramidase)
- GATA2 (GATA binding protein 2)
- GCSAML (germinal center associated signaling and motility like)
- GLUL (glutamate-ammonia ligase)
- HDC (histidine decarboxylase)
- HPGD (15-hydroxyprostaglandin dehydrogenase)
- HPGDS (hematopoietic prostaglandin D synthase)
- IL33R (interleukin 33 receptor)
- KIT (KIT proto-oncogene, receptor tyrosine kinase)
- LAT (linker for activation of T cells)
- MALAT1 (metastasis associated lung adenocarcinoma transcript 1)
- MAOB (monoamine oxidase B)
- MITF (melanocyte inducing transcription factor)
- MS4A2 (membrane spanning 4-domains A2)
- NDFIP2 (Nedd4 family interacting protein 2)
- RAB27B (RAB27B, member RAS oncogene family)
- RP11-354E11.2
- SLC18A2 (solute carrier family 18 member A2)
- TBXT (T-box transcription factor T)
- TIMP3 (TIMP metallopeptidase inhibitor 3)
- TPSAB1 (tryptase alpha/beta 1)
- TPSB2 (tryptase beta 2)
- TPSD1 (tryptase delta 1)
- VWA5A (von Willebrand factor A domain containing 5A)

Markers, PMID 32302573 (5):
CPA3 KIT MS4A2 TPSAB1 TPSAB2

Markers, PMID 32451460 (1):
KIT
